KPNA3
Homo sapiens, miEAA, NPInter mature

microRNAs (14):
hsa-miR-570-3p, hsa-miR-27b-3p, hsa-miR-27a-3p, hsa-miR-216a-3p, hsa-miR-545-3p, hsa-miR-4276, hsa-miR-3681-3p, hsa-miR-128-3p, hsa-miR-330-3p, hsa-miR-581, hsa-miR-374a-3p, hsa-miR-1228-3p, hsa-miR-2054, hsa-miR-3149
